Organism: Gallus gallus
Source: Gene Ontology annotations
Aspect: cellular component
Evidence codes: IBA biological aspect of ancestor; IEA electronic annotation

Genes annotated directly (4):
- AP3M1 (adaptor related protein complex 3 mu 1 subunit): is active in, IEA
- RAB11A (RAB11A, member RAS oncogene family): is active in, IBA; IEA
- SNX27 (sorting nexin family member 27): is active in, IEA
- ZDHHC2 (zinc finger DHHC-type containing 2): is active in, IEA | located in, IEA

GO term: postsynaptic recycling endosome
A recycling endosome of the postsynapse. In postsynaptic terminals with dendritic spines, it is typically located at the base of a dendritic spine. It is involved in recycling of neurotransmitter receptors to the postsynaptic membrane. In some cases at least, this recycling is activated by postsynaptic signaling and so can play a role in long term potentiation.
Identifier: GO:0098837
Synonyms: postsynaptic recycling outpost
Parent terms: is a recycling endosome; is a postsynaptic endosome
